GO term: LIM domain binding
Species: Canis lupus familiaris
Database: Gene Ontology annotations
Description: Binding to a LIM domain (for Lin-11 Isl-1 Mec-3) of a protein, a domain with seven conserved cysteine residues and a histidine, that binds two zinc ions and acts as an interface for protein-protein interactions.
Identifier: GO:0030274
Parent terms: is a protein domain specific binding
Aspect: molecular function
Evidence codes: IEA electronic annotation

Genes annotated directly (3):
- ACTN2 (actinin alpha 2): enables, IEA
- LDB1 (LIM domain binding 1): enables, IEA
- TLN1 (talin 1): enables, IEA
